TG(18:2(9Z,12Z)/18:1(9Z)/22:6(4Z,7Z,10Z,13Z,16Z,19Z))[iso6]
Homo sapiens, Harmonizome dataset HMDB Metabolites of Enzymes

Link: http://www.hmdb.ca/metabolites/HMDB10488
Set type: metabolite
Association: protein-metabolite associations by manual literature curation
Measurement: association by literature curation

Genes (26):
- PNPLA2 (patatin like domain 2, triacylglycerol lipase)
- PNLIP (pancreatic lipase)
- P4HB (prolyl 4-hydroxylase subunit beta)
- LPL (lipoprotein lipase)
- PNPLA3 (patatin like domain 3, 1-acylglycerol-3-phosphate O-acyltransferase)
- CES1 (carboxylesterase 1)
- MOGAT3 (monoacylglycerol O-acyltransferase 3)
- PNLIPRP2 (pancreatic lipase related protein 2 (gene/pseudogene))
- LIPC (lipase C, hepatic type)
- MOGAT1 (monoacylglycerol O-acyltransferase 1)
- PNPLA4 (patatin like domain 4, phospholipase and triacylglycerol lipase)
- MTTP (microsomal triglyceride transfer protein)
- MOGAT2 (monoacylglycerol O-acyltransferase 2)
- GPAT3 (glycerol-3-phosphate acyltransferase 3)
- CEL (carboxyl ester lipase)
- LIPE (lipase E, hormone sensitive type)
- DGAT2 (diacylglycerol O-acyltransferase 2)
- PNLIPRP3 (pancreatic lipase related protein 3)
- MGLL (monoglyceride lipase)
- LIPG (lipase G, endothelial type)
- DGAT1 (diacylglycerol O-acyltransferase 1)
- PLB1 (phospholipase B1)
- PNLIPRP1 (pancreatic lipase related protein 1)
- LIPF (lipase F, gastric type)
- PLIN4 (perilipin 4)
- APOC2 (apolipoprotein C2)
